Organism: Caenorhabditis elegans
Source: WormEnrichr library InterPro Domains 2019
Set type: genes whose proteins contain a domain or belong to a family

Genes (15):
gsto-2, gst-3, gst-4, gst-6, gst-1, gsto-1, gst-10, gst-2, eef-1G, gst-9, gst-36, gst-8, gst-5, gst-7, gst-42

Gene set: Glutathione S-transferase, C-terminal
